PFOCR Pathway Figure Associations 2024
Organism: Homo sapiens
Source: Harmonizome
Sets of genes/proteins extracted from pathway figures in research publications using optical character recognition, updated for 2024

AR, EGF, HBEGF, SRC (PMC2812679__F8; TK-mediated signaling pathway promoting HaCaT keratinocyte migration (Pathway Figure Optical Character Recognition, ))
BAD, CASP3, FADD, FAS, TRADD (PMC3205057__F6; Influence of miR-300 on apoptosis pathway (Pathway Figure Optical Character Recognition, ))
GLI1, GLI2, GLI3, SHH (PMC2724002__F2; Controlling Hair Follicle Signaling Pathways through Polyubiquitination (Pathway Figure Optical Character Recognition, ))
IL16, TLR2, TLR4, TLR6, TLR9 (PMC3236456__F2; Fungal cell wall pathogen-associated molecular patterns (PAMPs) and their host-pattern recognition receptors (PRRs) (Pathway Figure Optical Character Recognition, ))
ARR3, CRX, RHO (PMC3225503__F6; Pathway model based on vision related TMT-associated gene expression changes indicating a possible mechanism for TMT elicited neurobehavioral changes (Pathway Figure Optical Character Recognition, ))
E2F1, ING2, RBP1, SIRT1 (PMC2790152__F3; A model of the inhibitor of growth (ING) 2 signaling pathway (Pathway Figure Optical Character Recognition, ))
CBLC, CREM, CRK, LCK, SRC (PMC3170587__F2; Microenvironmental genomic alterations reveal signaling networks for head and neck squamous cell carcinoma. (Pathway Figure Optical Character Recognition, ))
BAX, CDK4, CDK6, FAS, MDM2, XIAP (PMC270001__F2; Chemoresistance in Human Ovarian Cancer Cells (Pathway Figure Optical Character Recognition, ))
BDNF, CEBPB, EGR1, EGR2, FOS, FTO (PMC3248879__F4; In silico analysis and gene expression studies suggests functional coupling between FTO and the BDNF/NTRK2-signalling pathway (Pathway Figure Optical Character Recognition, ))
IRF3, IRF7, MYD88 (PMC3199248__F1; TLR induction of inflammation by parasitic infection (Pathway Figure Optical Character Recognition, ))
APAF1, BID, CASP3, CASP9, FADD, FAS (PMC2956119__F3; The many roles of FAS receptor signaling in the immune system. (Pathway Figure Optical Character Recognition, ))
BTK, IK, LYN, MTOR, RHEB (PMC3138544__F1; Targets and therapies for B-cell non-Hodgkin's lymphoma (B-NHL) within the context of the 10 hallmarks of cancer and overlapping oncogenic signaling pathways (Pathway Figure Optical Character Recognition, ))
EIF4E, MLST8, PDK1, RHEB, RICTOR, TSC2 (PMC3192015__F1; Mammalian target of rapamycin, Akt, and phosphatidylinositol 3-kinase signaling (Pathway Figure Optical Character Recognition, ))
CS, FAS, FH, MAPKAPK2, MAX, RHOA (PMC2970638__F8; Up-regulation of Paxillin and Focal Adhesion Signaling follows Dystroglycan Complex deletions and promotes a Hypertensive State of Differentiation (Pathway Figure Optical Character Recognition, ))
ATR, MYD88, NLRP3 (PMC3218743__F2; Inflammation in the gouty joint (Pathway Figure Optical Character Recognition, ))
PCNA, POLK, XPA, XPC (PMC3139800__F1; Regulation of endonuclease activity in human nucleotide excision repair (Pathway Figure Optical Character Recognition, ))
FAS, SRPK1, SRSF1 (PMC2964746__F4; Selected signal transduction pathways that affect AS of transcripts of genes important in cancer (Pathway Figure Optical Character Recognition, ))
EGF, EGFR, PTEN, RHOA, SRC (PMC3148240__F1; Simulating EGFR-ERK Signaling Control by Scaffold Proteins KSR and MP1 Reveals Differential Ligand-Sensitivity Co-Regulated by Cbl-CIN85 and Endophilin (Pathway Figure Optical Character Recognition, ))
CS, GAPDH, PEPC, TK1, TK2 (PMC2938150__F3; Comparison of fluxes of central carbon metabolism determined by MFA and predicted from a genome-scale metabolic model (Pathway Figure Optical Character Recognition, ))
CD40, TRAF2, TRAF3, TRAF6 (PMC3202302__F5; Signaling by the TNFR superfamily in B-cell biology and disease (Pathway Figure Optical Character Recognition, ))
CXCL8, CXCR2, PGF, RCAN1, RCAN2, RCAN3 (PMC2806519__F8; Prostaglandin F2Alpha-F-prostanoid receptor regulates CXCL8 expression in endometrial adenocarcinoma cells via the calcium-calcineurin-NFAT pathway (Pathway Figure Optical Character Recognition, ))
OLIG2, SHH, SOX9 (PMC2796930__F7; FGF-receptor signalling in the generation of hindbrain neural cell diversity (Pathway Figure Optical Character Recognition, ))
APC, MT-CO2, CTNNB1, MLH1, MSH2, MSH6 (PMC2819006__F1; Key mechanisms involved in colorectal carcinogenesis (Pathway Figure Optical Character Recognition, ))
FADD, GAPDH, TRADD, TRAF2 (PMC3207473__F7; Model: TTP transition from "hypo- to hypermodified" determines its functional switch (Pathway Figure Optical Character Recognition, ))
EIF4E, MTOR, RHEB, TSC1, TSC2 (PMC2981507__F2; Therapeutic interventions for fragile X syndrome (Pathway Figure Optical Character Recognition, ))
GAL, KY, PC (PMC2928803__F3; Gene Expression Model for the Preferential Galactose Uptake in Yeast Cells (Pathway Figure Optical Character Recognition, ))
CACNA2D1, GPR108, IGF1, IGF1R, PPP2CB (PMC2826040__F5; miR-223 is implicated in the CREB signaling pathway (Pathway Figure Optical Character Recognition, ))
AR, CYP11A1, STAR, TSPO (PMC2865489__F1; The estradiol-synthetic pathway and nuclear receptors (Pathway Figure Optical Character Recognition, ))
MLST8, MTOR, PDK1, RICTOR, SRC (PMC3204078__F5; SHP-1 activation and modulation on ghrelin signaling to Akt (Pathway Figure Optical Character Recognition, ))
EGF, EGFR, PELP1, SF1, SRC (PMC2997573__F1; The current understanding of PELP1 signaling pathway (Pathway Figure Optical Character Recognition, ))
